# Elevated expression in cerebral cortex (tissue (protein)) (part 4 of 4)

Organism: Homo sapiens
Source: Human Protein Atlas

Genes, continued:
- SAMD14: (tissue enriched, 548580.9 Intensity)
- SAMD4A: (tissue enriched, 713797.8 Intensity)
- SAMSN1: (group enriched, 865938.9 Intensity)
- SANBR: (tissue enriched, 6200.9 Intensity)
- SAPCD2: (tissue enriched, 146228.3 Intensity)
- SARAF: (group enriched, 12745618.6 Intensity)
- SARM1: (tissue enhanced, 3102426.3 Intensity)
- SATB1 (SATB homeobox 1): (group enriched, 3317067.5 Intensity)
- SATB2: (tissue enriched, 124817.4 Intensity)
- SBF1 (SET binding factor 1): (tissue enhanced, 33847266.8 Intensity)
- SBK1: (tissue enriched, 373699.7 Intensity)
- SCAI: (tissue enriched, 44381845.2 Intensity)
- SCAMP1: (tissue enriched, 85459260.3 Intensity)
- SCAMP4: (tissue enhanced, 4168531.6 Intensity)
- SCAMP5: (tissue enriched, 21106998.3 Intensity)
- SCAPER: (group enriched, 76351.8 Intensity)
- SCD: (group enriched, 263314.0 Intensity)
- SCD5: (tissue enriched, 3034144.6 Intensity)
- SCG2: (tissue enriched, 259041207.2 Intensity)
- SCG3: (group enriched, 17038866.1 Intensity)
- SCG5: (tissue enriched, 8594145.9 Intensity)
- SCN1A: (tissue enriched, 2556923.5 Intensity)
- SCN1B (sodium voltage-gated channel beta subunit 1): (tissue enriched, 433730.8 Intensity)
- SCN2B: (tissue enriched, 18291020.8 Intensity)
- SCN3A (sodium voltage-gated channel alpha subunit 3): (tissue enriched, 33152.4 Intensity)
- SCN3B: (tissue enriched, 12463097.4 Intensity)
- SCN4B: (tissue enriched, 282203.4 Intensity)
- SCN8A: (tissue enriched, 4627242.1 Intensity)
- SCRG1: (tissue enriched, 2100057.7 Intensity)
- SCRN1: (tissue enriched, 408046879.4 Intensity)
- SDC3 (syndecan 3): (tissue enriched, 1105327.5 Intensity)
- SDHAF1: (group enriched, 370284.2 Intensity)
- SDHAF4: (group enriched, 22319846.9 Intensity)
- SEC61A2 (SEC61 translocon subunit alpha 2): (group enriched, 471621.4 Intensity)
- SELENOI: (group enriched, 359010.3 Intensity)
- SEMA4A: (group enriched, 100814.4 Intensity)
- SEMA4D: (tissue enhanced, 12222580.3 Intensity)
- SEMA4F: (tissue enriched, 102548.1 Intensity)
- SEMA5A: (group enriched, 32355.3 Intensity)
- SEMA6A: (tissue enriched, 2421.6 Intensity)
- SEMA6B: (tissue enriched, 1895920.9 Intensity)
- SEMA7A: (tissue enhanced, 4325756.9 Intensity)
- SEPTIN11: (tissue enriched, 183021626.1 Intensity)
- SEPTIN3 (septin 3): (tissue enriched, 292901466.9 Intensity)
- SEPTIN4 (septin 4): (group enriched, 23977098.5 Intensity)
- SEPTIN5: (tissue enriched, 257151427.9 Intensity)
- SEPTIN6 (septin 6): (tissue enhanced, 65577767.3 Intensity)
- SEPTIN7 (septin 7): (tissue enhanced, 350642986.3 Intensity)
- SEPTIN8 (septin 8): (tissue enriched, 362442013.3 Intensity)
- SEPTIN9: (tissue enhanced, 173209939.6 Intensity)
- SERINC1: (group enriched, 1492783.8 Intensity)
- SERINC5: (tissue enriched, 42518927.3 Intensity)
- SERPINI1: (tissue enhanced, 17544636.7 Intensity)
- SESN3: (group enriched, 1227105.9 Intensity)
- SEZ6 (seizure related 6 homolog): (tissue enriched, 177263.2 Intensity)
- SEZ6L: (tissue enriched, 6761265.2 Intensity)
- SEZ6L2: (group enriched, 5158317.2 Intensity)
- SFT2D2: (group enriched, 944556.2 Intensity)
- SFXN1: (tissue enhanced, 94201357.6 Intensity)
- SFXN3: (tissue enhanced, 92233579.3 Intensity)
- SFXN5: (group enriched, 16096337.4 Intensity)
- SGIP1: (tissue enriched, 85410248.3 Intensity)
- SGO1: (group enriched, 6475425.9 Intensity)
- SGSM1: (tissue enriched, 5085311.6 Intensity)
- SGSM2: (tissue enriched, 17231.5 Intensity)
- SGTB: (tissue enriched, 26144430.9 Intensity)
- SH2D3C: (group enriched, 426379.4 Intensity)
- SH2D5: (tissue enriched, 1343080.2 Intensity)
- SH3BGRL2: (group enriched, 26067466.1 Intensity)
- SH3GL2: (tissue enriched, 278777406.6 Intensity)
- SH3GL3: (tissue enriched, 74194080.2 Intensity)
- SH3GLB2: (tissue enhanced, 172243009.3 Intensity)
- SH3PXD2A: (tissue enhanced, 10704305.3 Intensity)
- SH3RF3: (tissue enriched, 13649.2 Intensity)
- SHANK1: (group enriched, 26569730.9 Intensity)
- SHANK2 (SH3 and multiple ankyrin repeat domains 2): (group enriched, 6984628.3 Intensity)
- SHB: (group enriched, 226187.5 Intensity)
- SHC2: (group enriched, 324773.9 Intensity)
- SHC3: (tissue enriched, 7941315.1 Intensity)
- SHD: (tissue enriched, 4491.6 Intensity)
- SHF: (tissue enriched, 18508.3 Intensity)
- SHISA4: (tissue enriched, 1017307.0 Intensity)
- SHISA6: (tissue enriched, 456107.4 Intensity)
- SHISA7: (tissue enriched, 12021320.5 Intensity)
- SHISA9: (tissue enriched, 4604526.8 Intensity)
- SHISAL1: (tissue enriched, 1633.4 Intensity)
- SHROOM2 (shroom family member 2): (tissue enriched, 4936197.2 Intensity)
- SHTN1: (tissue enriched, 62298432.7 Intensity)
- SIDT1: (group enriched, 318588.3 Intensity)
- SIPA1L1: (group enriched, 9119135.8 Intensity)
- SIRAL1: (group enriched, 943249.9 Intensity)
- SIRPA: (tissue enriched, 648760960.7 Intensity)
- SIRT2 (sirtuin 2): (tissue enriched, 170588900.2 Intensity)
- SLC12A5: (tissue enriched, 81822211.6 Intensity)
- SLC13A5 (solute carrier family 13 member 5): (group enriched, 1399995.7 Intensity)
- SLC14A1: (tissue enhanced, 16029158.9 Intensity)
- SLC15A2: (group enriched, 4249452.2 Intensity)
- SLC17A6: (tissue enriched, 3461516.8 Intensity)
- SLC17A7: (tissue enriched, 96514072.1 Intensity)
- SLC17A8: (tissue enriched, 559448.0 Intensity)
- SLC1A2: (tissue enriched, 123025095.3 Intensity)
- SLC1A3: (tissue enriched, 77163480.3 Intensity)
- SLC1A4 (solute carrier family 1 member 4): (group enriched, 14764348.3 Intensity)
- SLC22A15: (tissue enriched, 1455.7 Intensity)
- SLC22A17: (tissue enriched, 3375.2 Intensity)
- SLC22A23: (tissue enriched, 14534426.2 Intensity)
- SLC23A2: (tissue enriched, 272425.2 Intensity)
- SLC24A2 (solute carrier family 24 member 2): (tissue enriched, 6773049.7 Intensity)
- SLC24A4: (tissue enriched, 11904350.4 Intensity)
- SLC25A11: (tissue enhanced, 64601667.9 Intensity)
- SLC25A12: (group enriched, 88803966.9 Intensity)
- SLC25A14: (tissue enriched, 991591.6 Intensity)
- SLC25A22: (group enriched, 7997435.3 Intensity)
- SLC25A23: (group enriched, 2086108.2 Intensity)
- SLC25A25: (tissue enriched, 2965207.2 Intensity)
- SLC25A27: (tissue enriched, 1225959.0 Intensity)
- SLC25A36: (tissue enriched, 233692.3 Intensity)
- SLC25A40: (group enriched, 129613.2 Intensity)
- SLC25A44 (solute carrier family 25 member 44): (tissue enriched, 21632.7 Intensity)
- SLC25A6: (tissue enhanced, 12994142.2 Intensity)
- SLC29A2: (tissue enriched, 3529.6 Intensity)
- SLC2A13: (tissue enriched, 4259168.6 Intensity)
- SLC2A3: (group enriched, 50460716.8 Intensity)
- SLC2A5 (solute carrier family 2 member 5): (group enriched, 1080764.7 Intensity)
- SLC2A6: (group enriched, 576900.5 Intensity)
- SLC30A1: (tissue enhanced, 3894854.9 Intensity)
- SLC30A3: (tissue enriched, 25978983.1 Intensity)
- SLC32A1: (tissue enriched, 11274193.4 Intensity)
- SLC35F3: (tissue enriched, 271337.5 Intensity)
- SLC36A1: (tissue enhanced, 10020.9 Intensity)
- SLC38A1: (group enriched, 4290.5 Intensity)
- SLC38A2: (group enriched, 4697.9 Intensity)
- SLC39A12: (tissue enriched, 225273.7 Intensity)
- SLC39A6: (tissue enhanced, 2035092.2 Intensity)
- SLC3A2 (solute carrier family 3 member 2): (tissue enriched, 191595382.1 Intensity)
- SLC41A3: (tissue enhanced, 736860.8 Intensity)
- SLC44A1: (tissue enhanced, 10556611.9 Intensity)
- SLC45A1 (solute carrier family 45 member 1): (tissue enriched, 75363.8 Intensity)
- SLC4A3: (group enriched, 4303001.7 Intensity)
- SLC4A4: (group enriched, 111421741.1 Intensity)
- SLC4A8: (tissue enriched, 2727695.1 Intensity)
- SLC60A1: (group enriched, 3949360.6 Intensity)
- SLC6A1: (tissue enriched, 14840721.6 Intensity)
- SLC6A11 (solute carrier family 6 member 11): (tissue enriched, 4103866.2 Intensity)
- SLC6A15: (tissue enriched, 2551705.9 Intensity)
- SLC6A17 (solute carrier family 6 member 17): (tissue enriched, 58052193.6 Intensity)
- SLC6A7: (tissue enriched, 4860099.1 Intensity)
- SLC6A8: (tissue enriched, 1699390.0 Intensity)
- SLC6A9: (group enriched, 476772.5 Intensity)
- SLC7A10: (tissue enriched, 69977.6 Intensity)
- SLC7A11: (tissue enriched, 735231.0 Intensity)
- SLC7A14: (tissue enriched, 8878258.0 Intensity)
- SLC7A3: (tissue enriched, 723351.4 Intensity)
- SLC7A5 (solute carrier family 7 member 5): (tissue enriched, 9198948.9 Intensity)
- SLC7A6: (group enriched, 52052.7 Intensity)
- SLC7A8: (tissue enhanced, 23032918.6 Intensity)
- SLC8A1: (group enriched, 25422833.7 Intensity)
- SLC8A2 (solute carrier family 8 member A2): (tissue enriched, 81358912.0 Intensity)
- SLC8A3: (tissue enriched, 35470820.8 Intensity)
- SLC9A1: (group enriched, 7806952.3 Intensity)
- SLC9A6 (solute carrier family 9 member A6): (group enriched, 4132751.7 Intensity)
- SLC9A7: (tissue enhanced, 2429890.4 Intensity)
- SLIT1: (tissue enriched, 2152925.8 Intensity)
- SLITRK1 (SLIT and NTRK like family member 1): (tissue enriched, 3260677.6 Intensity)
- SLITRK2: (tissue enriched, 84625.8 Intensity)
- SLITRK3: (group enriched, 27476.3 Intensity)
- SLITRK4: (tissue enriched, 5452795.4 Intensity)
- SLITRK5: (group enriched, 2192944.5 Intensity)
- SLX4: (tissue enriched, 131338.5 Intensity)
- SMAP1: (tissue enriched, 16322620.4 Intensity)
- SMARCA1: (group enriched, 889650.0 Intensity)
- SMARCD3: (tissue enhanced, 12171583.0 Intensity)
- SMG1 (SMG1 nonsense mediated mRNA decay associated PI3K related kinase): (group enriched, 985409.8 Intensity)
- SMIM12: (group enriched, 896066.5 Intensity)
- SMIM13: (tissue enriched, 5494.5 Intensity)
- SMIM18: (tissue enriched, 531253.3 Intensity)
- SMIM29: (group enriched, 386648.4 Intensity)
- SMIM43: (tissue enriched, 2343031.6 Intensity)
- SMPD1: (tissue enriched, 5984368.6 Intensity)
- SMPD3: (tissue enriched, 2915241.7 Intensity)
- SMUG1: (group enriched, 124061.3 Intensity)
- SNAP25: (tissue enriched, 1188301216.1 Intensity)
- SNAP47: (tissue enriched, 588211.8 Intensity)
- SNAP91: (tissue enriched, 325568293.9 Intensity)
- SNCA: (group enriched, 977540053.6 Intensity)
- SNCB: (tissue enriched, 265386605.3 Intensity)
- SNCG: (group enriched, 644330361.9 Intensity)
- SNN: (tissue enriched, 461833.4 Intensity)
- SNPH: (tissue enriched, 12139387.9 Intensity)
- SNTA1: (group enriched, 25973825.4 Intensity)
- SNX10 (sorting nexin 10): (tissue enriched, 18535.0 Intensity)
- SNX11 (sorting nexin 11): (tissue enhanced, 22393684.5 Intensity)
- SNX14: (group enriched, 7443561.8 Intensity)
- SNX16: (tissue enhanced, 49728.9 Intensity)
- SNX25: (group enriched, 41905.8 Intensity)
- SNX4: (tissue enhanced, 20193306.2 Intensity)
- SOCS2 (suppressor of cytokine signaling 2): (tissue enriched, 1967.0 Intensity)
- SOCS6: (tissue enriched, 19989.5 Intensity)
- SORCS1 (sortilin related VPS10 domain containing receptor 1): (group enriched, 1738114.2 Intensity)
- SORCS2: (group enriched, 3179588.4 Intensity)
- SORCS3: (tissue enriched, 4170585.3 Intensity)
- SORL1 (sortilin related receptor 1): (tissue enhanced, 37781028.7 Intensity)
- SORT1: (group enriched, 3883915.8 Intensity)
- SOS2: (group enriched, 2111165.3 Intensity)
- SOWAHA: (tissue enriched, 282006.3 Intensity)
- SPARCL1: (tissue enhanced, 67105284.7 Intensity)
- SPATA13: (group enriched, 2047809.6 Intensity)
- SPATA2: (tissue enriched, 6957681.6 Intensity)
- SPATA2L: (tissue enriched, 32662.4 Intensity)
- SPATA31F3: (group enriched, 162743.2 Intensity)
- SPATA33: (group enriched, 2816034.3 Intensity)
- SPIRE1 (spire type actin nucleation factor 1): (group enriched, 2366506.5 Intensity)
- SPIRE2 (spire type actin nucleation factor 2): (tissue enriched, 9586.8 Intensity)
- SPOCK1: (tissue enriched, 2230301.7 Intensity)
- SPOCK2 (SPARC (osteonectin), cwcv and kazal like domains proteoglycan 2): (group enriched, 1681913.8 Intensity)
- SPOCK3 (SPARC (osteonectin), cwcv and kazal like domains proteoglycan 3): (tissue enriched, 328695.1 Intensity)
- SPP1: (group enriched, 6445437.8 Intensity)
- SPRED1: (tissue enriched, 2262662.5 Intensity)
- SPRED2: (group enriched, 36648.7 Intensity)
- SPRED3: (tissue enriched, 281367.1 Intensity)
- SPRN (shadow of prion protein): (tissue enriched, 352933.6 Intensity)
- SPRY2: (tissue enriched, 25607.8 Intensity)
- SPRY4: (tissue enriched, 9472.4 Intensity)
- SPRYD7: (tissue enhanced, 2871436.1 Intensity)
- SPTAN1: (tissue enhanced, 3518598348.0 Intensity)
- SPTBN1: (tissue enhanced, 2983421890.0 Intensity)
- SPTBN2: (tissue enriched, 282554068.8 Intensity)
- SPTBN4 (spectrin beta, non-erythrocytic 4): (tissue enriched, 8962469.3 Intensity)
- SQLE: (group enriched, 2881300.7 Intensity)
- SRCIN1: (tissue enriched, 134039632.9 Intensity)
- SREBF2: (group enriched, 20367.5 Intensity)
- SREK1IP1: (tissue enriched, 8982340.2 Intensity)
- SRGAP1: (tissue enriched, 44788.3 Intensity)
- SRGAP2: (tissue enhanced, 30527704.2 Intensity)
- SRGAP3: (tissue enriched, 27658730.6 Intensity)
- SRPK2: (tissue enhanced, 4862907.9 Intensity)
- SS18L1: (group enriched, 1466304.3 Intensity)
- SSH2: (group enriched, 1175097.3 Intensity)
- SSTR2: (tissue enriched, 161119.5 Intensity)
- SSX2IP: (tissue enriched, 82204.5 Intensity)
- ST8SIA3 (ST8 alpha-N-acetyl-neuraminide alpha-2,8-sialyltransferase 3): (tissue enriched, 3252442.4 Intensity)
- STAC2: (tissue enriched, 1963849.7 Intensity)
- STAM: (tissue enhanced, 42865451.4 Intensity)
- STAMBPL1 (STAM binding protein like 1): (group enriched, 6579491.3 Intensity)
- STEAP2: (group enriched, 1544509.9 Intensity)
- STK11: (group enriched, 225782.1 Intensity)
- STK16 (serine/threonine kinase 16): (tissue enriched, 1784565.4 Intensity)
- STK32C: (tissue enriched, 19913754.8 Intensity)
- STMN1: (tissue enhanced, 1195011662.2 Intensity)
- STMN2: (tissue enhanced, 140614993.4 Intensity)
- STMN3: (tissue enriched, 18741284.2 Intensity)
- STMN4: (tissue enriched, 1362343.5 Intensity)
- STOML1: (group enriched, 43953.3 Intensity)
- STON2: (group enriched, 9147216.6 Intensity)
- STOX2: (tissue enriched, 462891.3 Intensity)
- STRADA: (group enriched, 1296338.0 Intensity)
- STRIP2 (striatin interacting protein 2): (tissue enriched, 315669.5 Intensity)
- STUB1: (tissue enriched, 232491944.1 Intensity)
- STUM: (tissue enriched, 15356993.8 Intensity)
- STX12: (tissue enhanced, 369096598.1 Intensity)
- STX16: (tissue enhanced, 5068034.6 Intensity)
- STX1A: (tissue enriched, 397781131.9 Intensity)
- STX1B: (tissue enriched, 651488751.5 Intensity)
- STX6: (tissue enhanced, 15081289.9 Intensity)
- STXBP1: (tissue enriched, 1763774913.4 Intensity)
- STXBP5: (tissue enriched, 28936119.7 Intensity)
- STXBP6 (syntaxin binding protein 6): (tissue enhanced, 12358172.0 Intensity)
- SUGP2: (tissue enhanced, 44998308.4 Intensity)
- SULT4A1: (tissue enriched, 14825054.5 Intensity)
- SUPT7L: (tissue enhanced, 79019.8 Intensity)
- SV2A: (tissue enriched, 183107793.7 Intensity)
- SV2B: (tissue enriched, 54287312.8 Intensity)
- SV2C: (tissue enriched, 244575.4 Intensity)
- SVIP: (tissue enhanced, 24641028.9 Intensity)
- SVOP: (tissue enriched, 733312.4 Intensity)
- SYBU: (group enriched, 1019962.1 Intensity)
- SYDE2: (tissue enriched, 7704.1 Intensity)
- SYN1: (tissue enriched, 2127305385.1 Intensity)
- SYN2: (tissue enriched, 647742658.9 Intensity)
- SYN3: (tissue enriched, 98780327.1 Intensity)
- SYNDIG1: (tissue enriched, 1219745.8 Intensity)
- SYNGAP1: (tissue enriched, 56629725.9 Intensity)
- SYNGR1: (tissue enriched, 56776556.1 Intensity)
- SYNGR3: (group enriched, 58444324.9 Intensity)
- SYNJ1: (tissue enriched, 257215049.5 Intensity)
- SYNPO: (group enriched, 133671090.1 Intensity)
- SYNPR: (tissue enriched, 6867752.6 Intensity)
- SYP: (tissue enriched, 188736604.0 Intensity)
- SYT1: (tissue enriched, 398274585.4 Intensity)
- SYT10: (tissue enriched, 61758.7 Intensity)
- SYT11: (tissue enriched, 10112338.9 Intensity)
- SYT12: (tissue enriched, 18315305.7 Intensity)
- SYT13: (tissue enriched, 726376.4 Intensity)
- SYT16: (tissue enriched, 406534.4 Intensity)
- SYT17: (tissue enriched, 9191385.2 Intensity)
- SYT2: (tissue enriched, 2738803.8 Intensity)
- SYT3: (tissue enriched, 3011383.3 Intensity)
- SYT4: (tissue enriched, 96140.4 Intensity)
- SYT5: (tissue enriched, 4220721.6 Intensity)
- SYT6: (tissue enriched, 76110.4 Intensity)
- SYT7: (group enriched, 16643542.2 Intensity)
- SYTL2: (group enriched, 2581819.5 Intensity)
- SYTL5 (synaptotagmin like 5): (tissue enriched, 375229.5 Intensity)
- TAB3: (group enriched, 210568.5 Intensity)
- TAC1: (group enriched, 1488344.8 Intensity)
- TAF12: (tissue enriched, 1573565.8 Intensity)
- TAGLN3: (tissue enriched, 540739108.0 Intensity)
- TAMALIN: (group enriched, 111395.8 Intensity)
- TAMM41 (TAM41 mitochondrial translocator assembly and maintenance homolog): (group enriched, 477356.6 Intensity)
- TANC2: (tissue enhanced, 8243875.1 Intensity)
- TAOK1: (group enriched, 4931128.7 Intensity)
- TAOK2: (tissue enhanced, 1191602.4 Intensity)
- TARS3: (group enriched, 2297761.1 Intensity)
- TASOR: (group enriched, 283762.3 Intensity)
- TATDN2: (tissue enriched, 80125.2 Intensity)
- TBC1D10B: (group enriched, 13090565.3 Intensity)
- TBC1D12: (tissue enriched, 6950.1 Intensity)
- TBC1D19: (tissue enriched, 2881.8 Intensity)
- TBC1D22B: (group enriched, 60149.8 Intensity)
- TBC1D24: (group enriched, 64812552.3 Intensity)
- TBC1D25: (group enriched, 82440.9 Intensity)
- TBC1D2B: (tissue enhanced, 16330772.5 Intensity)
- TBC1D7: (tissue enhanced, 328643.8 Intensity)
- TBCB: (tissue enhanced, 97635592.4 Intensity)
- TBCC: (tissue enhanced, 15761380.2 Intensity)
- TBCCD1: (tissue enriched, 760751.0 Intensity)
- TBCD: (tissue enhanced, 9573916.3 Intensity)
- TBCK: (tissue enhanced, 3475322.2 Intensity)
- TBR1: (tissue enriched, 974564.7 Intensity)
- TC2N: (group enriched, 3102845.5 Intensity)
- TCEA2: (tissue enriched, 4780.4 Intensity)
- TCEAL5: (tissue enriched, 21040047.0 Intensity)
- TCEAL6: (tissue enhanced, 3613798.8 Intensity)
- TCF4: (group enriched, 357823.1 Intensity)
- TECPR2: (tissue enhanced, 4599613.3 Intensity)
- TECTA: (group enriched, 817857.2 Intensity)
- TENM1: (tissue enriched, 1982279.0 Intensity)
- TENM2: (tissue enriched, 46143007.4 Intensity)
- TENM3: (tissue enriched, 5903679.9 Intensity)
- TENM4: (group enriched, 2527606.6 Intensity)
- TESK1: (tissue enriched, 10854437.1 Intensity)
- TESK2 (testis associated actin remodelling kinase 2): (group enriched, 10977.1 Intensity)
- TESPA1: (tissue enriched, 749210.7 Intensity)
- TEX28: (tissue enriched, 10725.7 Intensity)
- TFE3: (tissue enhanced, 196025.8 Intensity)
- TFIP11: (tissue enhanced, 4991221.1 Intensity)
- TG: (tissue enriched, 22271.7 Intensity)
- THAP4: (tissue enhanced, 11076828.2 Intensity)
- THEM5 (thioesterase superfamily member 5): (tissue enriched, 6244.4 Intensity)
- THEMIS: (tissue enriched, 11030576.9 Intensity)
- THSD7A (thrombospondin type 1 domain containing 7A): (group enriched, 2438185.8 Intensity)
- THY1: (group enriched, 713325760.5 Intensity)
- TIAM1: (tissue enriched, 10637632.0 Intensity)
- TIAM2: (tissue enriched, 26402183.4 Intensity)
- TIGD7: (tissue enriched, 484917.7 Intensity)
- TIMM17B: (tissue enhanced, 116555.5 Intensity)
- TIMM22: (group enriched, 1737491.5 Intensity)
- TIMM23 (translocase of inner mitochondrial membrane 23): (tissue enriched, 2739256.8 Intensity)
- TIPE1: (group enriched, 134555.6 Intensity)
- TLCD4: (group enriched, 104793.4 Intensity)
- TLE1: (group enriched, 903323.7 Intensity)
- TLE3: (group enriched, 450961.9 Intensity)
- TLE5 (TLE family member 5, transcriptional modulator): (tissue enhanced, 5203219.6 Intensity)
- TLK2: (tissue enriched, 13950683.7 Intensity)
- TLN2: (group enriched, 271084305.5 Intensity)
- TM6SF1: (group enriched, 1268977.4 Intensity)
- TMC2: (tissue enriched, 11333.3 Intensity)
- TMED8: (tissue enhanced, 4114227.8 Intensity)
- TMEFF1: (tissue enriched, 83596.0 Intensity)
- TMEM108: (tissue enriched, 346626.1 Intensity)
- TMEM120A (transmembrane protein 120A): (group enriched, 152493.1 Intensity)
- TMEM121B (transmembrane protein 121B): (tissue enriched, 270564.9 Intensity)
- TMEM126B: (group enriched, 343945.2 Intensity)
- TMEM130 (transmembrane protein 130): (tissue enriched, 97673.4 Intensity)
- TMEM132B: (tissue enriched, 3922150.9 Intensity)
- TMEM132C: (tissue enriched, 311625.2 Intensity)
- TMEM132D: (tissue enriched, 217242.3 Intensity)
- TMEM132E (transmembrane protein 132E): (tissue enriched, 630585.9 Intensity)
- TMEM145: (tissue enriched, 13781.4 Intensity)
- TMEM151A: (tissue enriched, 121252.5 Intensity)
- TMEM151B (transmembrane protein 151B): (tissue enriched, 255581.0 Intensity)
- TMEM163: (tissue enriched, 16056296.8 Intensity)
- TMEM169: (tissue enriched, 15476.7 Intensity)
- TMEM177 (transmembrane protein 177): (tissue enhanced, 5349213.1 Intensity)
- TMEM178B: (tissue enriched, 1171426.8 Intensity)
- TMEM186: (group enriched, 223530.2 Intensity)
- TMEM198: (tissue enriched, 2016826.7 Intensity)
- TMEM235 (transmembrane protein 235): (tissue enriched, 80271.5 Intensity)
- TMEM240: (tissue enriched, 42522.2 Intensity)
- TMEM266: (tissue enriched, 500222.0 Intensity)
- TMEM275: (tissue enriched, 168016.4 Intensity)
- TMEM35A: (group enriched, 5690078.0 Intensity)
- TMEM59L: (tissue enriched, 8364.0 Intensity)
- TMEM63C: (tissue enriched, 550261.5 Intensity)
- TMEM65: (group enriched, 15281068.4 Intensity)
- TMEM70: (group enriched, 2623995.7 Intensity)
- TMEM74B: (tissue enriched, 19540.1 Intensity)
- TMEM87B: (group enriched, 629869.3 Intensity)
- TMEM9: (group enriched, 329309.9 Intensity)
- TMEM94: (tissue enhanced, 2527245.8 Intensity)
- TMOD2 (tropomodulin 2): (tissue enriched, 543656326.1 Intensity)
- TNFRSF21: (tissue enriched, 1013386.6 Intensity)
- TNIK: (group enriched, 1214594.7 Intensity)
- TNK2: (group enriched, 8137.9 Intensity)
- TNKS: (tissue enriched, 5135.1 Intensity)
- TNPO2: (tissue enhanced, 6902999.4 Intensity)
- TNR: (tissue enriched, 1348318651.2 Intensity)
- TNRC6A: (group enriched, 22069.6 Intensity)
- TOM1L2: (tissue enhanced, 104236954.5 Intensity)
- TOMM22: (tissue enhanced, 7454879.4 Intensity)
- TOMM40L: (tissue enriched, 272008.2 Intensity)
- TOMM70: (tissue enhanced, 94088532.1 Intensity)
- TPBGL: (tissue enriched, 98616.1 Intensity)
- TPGS1: (group enriched, 2386203.2 Intensity)
- TPH2: (tissue enriched, 174267.9 Intensity)
- TPPP: (tissue enriched, 359984817.9 Intensity)
- TPRG1L: (tissue enriched, 26094379.5 Intensity)
- TRAF3: (group enriched, 7009941.0 Intensity)
- TRAF7: (group enriched, 226272.9 Intensity)
- TRAPPC14: (group enriched, 301878.8 Intensity)
- TRAPPC9: (tissue enhanced, 8959771.3 Intensity)
- TRHDE: (tissue enriched, 1704177.6 Intensity)
- TRIL: (tissue enriched, 91720.0 Intensity)
- TRIM2: (tissue enriched, 109165435.5 Intensity)
- TRIM3: (group enriched, 17070215.7 Intensity)
- TRIM32: (group enriched, 2452180.3 Intensity)
- TRIM36: (group enriched, 6353496.1 Intensity)
- TRIM46: (tissue enriched, 7072391.5 Intensity)
- TRIM9: (tissue enriched, 21212927.1 Intensity)
- TRIO: (group enriched, 12869781.1 Intensity)
- TRPM1: (tissue enriched, 141466.0 Intensity)
- TRPM3 (transient receptor potential cation channel subfamily M member 3): (tissue enriched, 3816640.6 Intensity)
- TRUB1: (group enriched, 1037479.3 Intensity)
- TSC1: (tissue enhanced, 2327260.9 Intensity)
- TSC22D3: (group enriched, 3397548.0 Intensity)
- TSFM: (tissue enhanced, 12211437.3 Intensity)
- TSPAN15: (group enriched, 1126767.4 Intensity)
- TSPAN5: (tissue enriched, 8320.9 Intensity)
- TSPAN7: (tissue enriched, 4944460.3 Intensity)
- TSPYL4 (TSPY like 4): (group enriched, 1423522.0 Intensity)
- TTBK1: (tissue enriched, 7968617.0 Intensity)
- TTBK2: (tissue enriched, 166808.1 Intensity)
- TTC1: (tissue enhanced, 21756118.1 Intensity)
- TTC7B: (group enriched, 20864899.2 Intensity)
- TTC9: (group enriched, 2907055.8 Intensity)
- TTC9B: (tissue enriched, 3760425.0 Intensity)
- TTL: (group enriched, 1410036.4 Intensity)
- TTLL7: (tissue enriched, 9340.2 Intensity)
- TTPAL: (group enriched, 3271742.1 Intensity)
- TTYH1 (tweety family member 1): (tissue enriched, 73058335.9 Intensity)
- TTYH2: (tissue enriched, 23030215.9 Intensity)
- TTYH3: (group enriched, 17874480.2 Intensity)
- TUB: (group enriched, 4365033.0 Intensity)
- TUBA1C: (tissue enriched, 12725928.5 Intensity)
- TUBA4A: (tissue enriched, 5567028366.6 Intensity)
- TUBA8: (tissue enhanced, 44501496.2 Intensity)
- TUBAL3: (tissue enriched, 3947599.4 Intensity)
- TUBB2A: (tissue enriched, 880987611.0 Intensity)
- TUBB2B: (tissue enhanced, 120933737.1 Intensity)
- TUBB3: (tissue enriched, 670930937.1 Intensity)
- TUBB4A: (tissue enriched, 960725596.0 Intensity)
- TUBB4B: (tissue enhanced, 328190249.1 Intensity)
- TUBB6: (tissue enriched, 1072790819.4 Intensity)
- TUBB8: (group enriched, 598097.8 Intensity)
- TUBG2: (tissue enriched, 16902187.7 Intensity)
- TUSC2: (tissue enhanced, 3786596.9 Intensity)
- TUSC3: (group enriched, 206793.1 Intensity)
- TYRO3: (group enriched, 1927558.6 Intensity)
- UBE2D2: (tissue enhanced, 4938543.4 Intensity)
- UBE2E3: (tissue enriched, 32479.5 Intensity)
- UBE2F: (group enriched, 3968283.2 Intensity)
- UBE2Q2: (tissue enriched, 732412.1 Intensity)
- UBE2V1: (tissue enhanced, 97372704.7 Intensity)
- UBTD1: (group enriched, 525693.2 Intensity)
- UCHL1: (tissue enriched, 2128189083.5 Intensity)
- UGCG: (tissue enhanced, 545944.9 Intensity)
- UGT8: (tissue enriched, 1876753.9 Intensity)
- ULK1: (group enriched, 609879.9 Intensity)
- ULK2: (tissue enriched, 624084.8 Intensity)
- UNC119: (group enriched, 3463725.8 Intensity)
- UNC13C: (tissue enriched, 1554077.8 Intensity)
- UNC5A: (tissue enriched, 21388232.9 Intensity)
- UNC5B: (group enriched, 270764.4 Intensity)
- UNC5C: (tissue enriched, 49964284.9 Intensity)
- UNC5D: (tissue enriched, 59120.0 Intensity)
- UNC80: (tissue enriched, 92650.9 Intensity)
- UQCC6: (group enriched, 3856188.5 Intensity)
- UQCR10: (group enriched, 2906235.8 Intensity)
- UQCRFS1: (group enriched, 200544840.8 Intensity)
- USH2A: (tissue enriched, 109887.9 Intensity)
- USP11: (group enriched, 9042507.2 Intensity)
- USP12: (group enriched, 212396.5 Intensity)
- USP20: (tissue enhanced, 927859.3 Intensity)
- USP22 (ubiquitin specific peptidase 22): (tissue enriched, 1150165.4 Intensity)
- USP27X: (tissue enriched, 3137193.8 Intensity)
- USP31: (tissue enriched, 1468600.0 Intensity)
- USP32: (group enriched, 2711890.6 Intensity)
- USP33: (tissue enriched, 5331.1 Intensity)
- USP35: (tissue enriched, 684089.2 Intensity)
- USP37: (tissue enriched, 11243.8 Intensity)
- USP43: (tissue enriched, 210654.2 Intensity)
- USP46: (tissue enriched, 529134.8 Intensity)
- USP54: (tissue enriched, 337036.3 Intensity)
- UXS1: (group enriched, 192198.1 Intensity)
- VAMP1: (tissue enriched, 5583398.9 Intensity)
- VAMP2: (tissue enriched, 414143132.9 Intensity)
- VANGL2: (group enriched, 12800.9 Intensity)
- VASH1: (tissue enriched, 37211.1 Intensity)
- VAT1L: (tissue enriched, 104856549.7 Intensity)
- VCPIP1: (tissue enhanced, 10941419.9 Intensity)
- VCPKMT: (group enriched, 1803783.1 Intensity)
- VGF: (tissue enriched, 163760971.0 Intensity)
- VMA12: (group enriched, 1292026.4 Intensity)
- VMA21: (group enriched, 289358.7 Intensity)
- VMP1: (tissue enhanced, 420672.1 Intensity)
- VPS13A: (tissue enhanced, 11275881.3 Intensity)
- VPS26B: (tissue enhanced, 25741180.2 Intensity)
- VPS37D: (tissue enriched, 1968953.1 Intensity)
- VPS45: (tissue enhanced, 22907686.1 Intensity)
- VPS50: (tissue enhanced, 22932083.1 Intensity)
- VPS53: (tissue enhanced, 5942433.7 Intensity)
- VPS9D1: (tissue enriched, 3341619.1 Intensity)
- VSNL1: (tissue enriched, 702024981.3 Intensity)
- VSTM2A: (tissue enriched, 1357537.5 Intensity)
- VSTM2B (V-set and transmembrane domain containing 2B): (tissue enriched, 1084490.7 Intensity)
- VSTM2L: (tissue enriched, 10225.4 Intensity)
- VWA5B2: (group enriched, 507872.6 Intensity)
- VWA7: (tissue enriched, 4910687.4 Intensity)
- VXN (vexin): (tissue enriched, 26144.1 Intensity)
- WASF1: (tissue enriched, 46473917.5 Intensity)
- WASF3: (group enriched, 4993245.8 Intensity)
- WASL: (tissue enhanced, 41750503.6 Intensity)
- WBP1L: (tissue enriched, 47599.0 Intensity)
- WBP4: (tissue enhanced, 1362834.9 Intensity)
- WDR17: (tissue enriched, 2956244.3 Intensity)
- WDR37 (WD repeat domain 37): (tissue enhanced, 77449110.3 Intensity)
- WDR41: (tissue enhanced, 735007.2 Intensity)
- WDR44: (group enriched, 53055527.4 Intensity)
- WDR45: (tissue enhanced, 1552822.1 Intensity)
- WDR47: (group enriched, 23539363.2 Intensity)
- WDR48: (group enriched, 10476230.1 Intensity)
- WDR7: (tissue enriched, 70938278.1 Intensity)
- WIPF2: (tissue enriched, 40375125.0 Intensity)
- WNK2: (tissue enhanced, 10206705.6 Intensity)
- WNT9A: (group enriched, 1887094.4 Intensity)
- WSB2: (tissue enriched, 797899.3 Intensity)
- WWC1: (tissue enriched, 1632310.1 Intensity)
- WWP1: (group enriched, 83129.1 Intensity)
- XKR4: (tissue enriched, 2449282.2 Intensity)
- XKR6 (XK related 6): (tissue enriched, 981406.6 Intensity)
- XKR7: (tissue enriched, 92417.1 Intensity)
- XPO7 (exportin 7): (tissue enhanced, 28162895.5 Intensity)
- XPR1: (tissue enriched, 55252.8 Intensity)
- YDJC: (group enriched, 335112.7 Intensity)
- YIF1B (Yip1 interacting factor homolog B, membrane trafficking protein): (group enriched, 85950.4 Intensity)
- YIPF1: (tissue enhanced, 1126881.9 Intensity)
- YJEFN3 (YjeF N-terminal domain containing 3): (tissue enriched, 2092367.5 Intensity)
- YWHAG: (tissue enhanced, 674676712.4 Intensity)
- YWHAH: (tissue enhanced, 452845637.8 Intensity)
- ZBTB12: (tissue enriched, 2899603.0 Intensity)
- ZC2HC1A: (tissue enhanced, 11778663.5 Intensity)
- ZDHHC14: (tissue enriched, 31546.4 Intensity)
- ZDHHC17: (group enriched, 211671.6 Intensity)
- ZDHHC20: (group enriched, 691564.4 Intensity)
- ZDHHC6: (group enriched, 74511.4 Intensity)
- ZDHHC8 (zDHHC palmitoyltransferase 8): (tissue enriched, 4585.1 Intensity)
- ZDHHC9: (tissue enriched, 2450550.2 Intensity)
- ZFAND2B: (tissue enhanced, 1017753.6 Intensity)
- ZFAND5: (tissue enriched, 709429.1 Intensity)
- ZFYVE26: (tissue enriched, 7497707.4 Intensity)
- ZFYVE27: (tissue enriched, 196891.1 Intensity)
- ZFYVE28: (tissue enriched, 49685.9 Intensity)
- ZFYVE9: (tissue enriched, 379860.4 Intensity)
- ZHX3: (group enriched, 437661.0 Intensity)
- ZMAT3: (tissue enriched, 4468.4 Intensity)
- ZNF268 (zinc finger protein 268): (tissue enriched, 14659.3 Intensity)
- ZNF331: (tissue enriched, 1941626.2 Intensity)
- ZNF33A: (tissue enriched, 3550.0 Intensity)
- ZNF346: (group enriched, 216325.0 Intensity)
- ZNF365: (tissue enriched, 1665285.9 Intensity)
- ZNF385A: (tissue enriched, 1825.3 Intensity)
- ZNF483 (zinc finger protein 483): (tissue enriched, 2699739.5 Intensity)
- ZNF510: (tissue enriched, 1775597.4 Intensity)
- ZNF512B: (group enriched, 282714.3 Intensity)
- ZNF518B: (tissue enriched, 9779.4 Intensity)
- ZNF568: (tissue enriched, 520593.2 Intensity)
- ZNF648: (tissue enriched, 401642.9 Intensity)
- ZNF711: (tissue enriched, 6793.4 Intensity)
- ZNF746: (tissue enriched, 77105.0 Intensity)
- ZNFX1: (tissue enriched, 2887546.1 Intensity)
- ZNRF1: (group enriched, 31937.4 Intensity)
- ZYG11B: (group enriched, 1386031.8 Intensity)
